Organism: Mus musculus
Source: miEAA, GO Annotations indirect mature

microRNAs (3):
- mmu-miR-181a-5p
- mmu-miR-182-3p
- mmu-miR-758-3p

microRNA set: regulation of nervous system development (GO:0051960)
